Organism: Mus musculus
Source: TFLink, small- and large-scale evidence (part 3 of 3)

Targets, continued:
Fam204a, Slit2, Klhdc2, Ebag9, Sgk3, Bbs9, Lrsam1, Ubap2l, Zfp935, Tiprl, Ywhaq, Trmt1l, Nat3, Prkci, Mdh1, Got2, Alg10, Rab11b, Hap1, Ubl3, Inpp5b, Syt3, Creld1, Csrp2, Prpf31,
Alkbh4, Slc25a16, Pcbp1, Zfp456, Dnm1l, Nek1, Gba2, Tsr3, Spry1, Ndfip1, Adck2, Rab1b, Popdc2, Cep128, Mrpl50, Dtx1, Xpnpep3, Ciao3, Grwd1, Gm5148, Spopl, Dbnl, Clcn2, Rcn2, Cbr1,
Zfp850, Zfyve27, Trim32, Mat2a, Snrpb, Dpp9, Pjvk, Nfe2l3, Hells, Rassf10, Paxbp1, Sec62, Strn3, Decr1, Naa60, Ppp2r1b, Uso1, Mdga1, Stard4, Snx19, Tbc1d9b, Apcdd1, Dcun1d2, Ptpn9, Nsd3,
Tob2, Zfp143, Dars2, Tmem41b, Zfp703, Smad3, Ptprj, Trbv31, Rmnd5a, Efhb, Tmem208, Rapgef1, Ccdc186, Chdh, Basp1, Ppp1r16a, Stkld1, Ptgs1, Mrpl39, Zfp879, Eif2a, Rfc3, Dync1li1, Polk, Paip2,
Clasp1, Lypla1, Gapdhs, Tada2b, Tbc1d17, Zfp664, Ddx50, Herpud1, Rnf113a2, Ap3b1, Atp6v0b, Thap4, Pak4, Gng12, Pgap6, Ppt2, Rab35, Rab13, Rtf1, Dusp5, Cd52, Arfip2, Ccng1, Cenpb, Ergic3,
Toe1, Kdg4, Pgap3, Gm29394, Adpgk, Zc3hc1, Spindoc, Ccnl1, Gpaa1, Smarcd1, Traf5, Zfp397, G2e3, Npc2, Zfp275, Nt5dc1, Gdi1, Mocs3, Bsdc1, Neu1, Rhod, Mea1, Akirin1, Cdiptos, Tmem50b,
Eif3h, Plin4, Asf1b, Zfp326, Gm5468, Pdk2, Spcs3, Iscu, Vps52, Kctd17, Plaat3, Psmd2, Nbeal1, Efcab14, Arrdc4, Rabggta, Xpot, Lrpap1, Tbc1d8, Ccdc32, Gata5, Rpl37, Ypel2, Sema4b, Gm29609,
Hspa4, Camk1, Ado, Slbp, Psmb5, Pofut1, Usp24, Ece2, Tpst2, Dis3, Bod1, Bola1, Jmjd8, Susd6, Gtpbp1, Nmbr, Larp1b, Rnf149, Slc44a2, Fasn, Actr8, Rbbp8, Gpkow, Ctps2, Atg4a,
Hmgcr, Zdhhc8, Abcb10, Cyb5d2, Chrac1, Zfp93, Rad51b, Igsf9, Zfand3, Bahcc1, Rpl23, Pitpnc1, Ksr1, Brix1, Fnip2, Ska3, Rapgef2, Ggnbp1, Qtgal, Eeig2, Tgfb2, Fuz, Brd7, Dpm2, Paxip1,
Pdk1, Mrpl17, Pramel12, Sugt1, Slc48a1, Rnf169, Wrap53, Rpl27, Stk24, Eif4e, Ubxn4, Bloc1s6, Pask, Jmjd7, Glul, Acsf3, Haus4, Slc30a9, Osbpl7, Rarg, Anapc1, Cdca3, Ndel1, Rpl11, Sgf29,
Slc9a6, Fgf9, Ift172, Kdm3a, Rfx2, Ugt1a6a, Atp5mk, Slc45a4, Abraxas1, Cdh1, Zfyve19, Mrpl46, Mettl13, Acot13, Mnd1, Kyat1, Slc33a1, Atp6v1h, Romo1, Napepld, Ncor2, Dedd, Nolc1, Dclre1b, Cyb561a3,
Mon1b, Prpf38a, Plekho2, Srd5a3, Stx4a, Ranbp10, Aurka, Rmnd1, Tmem135, Ppp1r11, Ten1, Ttc27, Uqcc4, Ntan1, Wdpcp, Oasl1, Lemd2, Smu1, Tubd1, Rnf14, Pianp, Acyp1, Cog8, Cnot10, Lemd3,
Ezhip, Yipf5, Mrps14, Zdhhc16, Atxn2, Coro7, Samd1, Tob1, Mtres1, Blnk, Slc1a7, Scoc, Plcb3, Cd2ap, Erlin1, Plxna3, Ltbp2, Bdh2, Rps16, Virma, Hps5, Hnrnpm, Rad54l2, Inca1, Pidd1,
Tdp2, Trnau1ap, Ube2s, Pdk4, Sf3b2, Tcea1, Acy3, Srrm2, Socs3, Pcyt1a, Noc4l, Sbk1, Wiz, Celf6, Peak1, Hk2, T, Rbm22, Slc66a1, Palld, Bnip3l, Stard10, Nos1ap, Trio, Meis3,
Sh3bgrl3, Slc75a1, Zfp354b, Syncrip, Yif1a, Cog3, Srpk2, Prkacb, Mrpl42, Klf2, Polr1b, Usp45, Cab39l, Prc1, Rhoq, Ift122, Dpm3, Adipor1, Cab39, Foxo3, Thoc3, Emc4, Skic8, Fabp5, Elp2,
L2hgdh, Dvl3, Mad2l1, Fam114a2, Nrxn2, Septin7, Kctd20, Acvr2a, Sdk2, Tmem74, Unc119b, Flrt3, Mau2, Cyth1, Arpc2, Dlc1, H2ac22, Mtfmt, Cage1, Snrpe, Kansl2, Lfng, Ptk2b, Rabggtb, Prob1,
Ypel3, Arvcf, Ip6k2, Atad3a, Stk11, Ppox, Gab1, Zfp458, Trim17, Serbp1, Hemk2, Rnf19b, Cldn14, Hpf1, Usp3, Spg11, Ociad1, Ehd3, Actr1b, Men1, Wbp1, Pigx, Cacnb3, Zfp786, Bri3,
Tmem59l, Osbpl3, Snhg16, Pom121, Nup188, Dusp1, Net1, Mttp, Sirt7, Haus5, Smim12, Slc38a1, Mcl1, Zfp493, Git1, Cnih1, Cbl, Wdr59, Marveld3, Becn1, Plcd3, Fam32a, Nans, Prrg2, Zfp2,
Frat2, Uqcrfs1, Klhl22, Haus2, Trpc3, Mipol1, Ddx27, Lsg1, Cdk17, Srrd, Spice1, Pin4, Fxr2, Snrpb2, Mcm2, Nipal2, Adora1, Cdk5rap3, Msmo1, Hexim2, Tbc1d15, Lpcat3, Git2, Pdzd7, Sema3b,
Pithd1, Gosr1, Ttll13, Tmem97, Polr3a, Mfn1, Ap1m1, Nfkbia, Tmem185b, Vash2, Slc11a2, Slc35a4, Tmod2, Nup35, Map3k6, Gars1, Ogdh, 3300002I08Rik, Slc7a5, Zwint, Prss42, Ccdc137, Kcnq1, Anapc16, Tmem69,
Stard5, Usp42, Vcf1, Tprn, Ascc2, Erp44, Gba1, Litaf, Ino80d, Prmt3, Usp38, Psmd14, Gss, Srp72, Mettl5, Rxylt1, Aldh1a1, Casc3, Cdc34, Ankrd50, Snw1, Praf2, Fip1l1, C2cd2l, Ubl4a,
Zfp994, Aco2, Ptch1, Zfp661, Hes1, Gmcl1, Rasl11a, Stk38l, Pkig, Cnbp, Hey2, Isg20l2, Zfp457, Dennd1a, Pex11g, Flii, Clec4a3, Asap2, Ptpn11, Slc12a7, Inhca, Afdn, Rbm12, Hinfp, Sarm1,
Ppp3cc, P4hb, Icmt, Zkscan1, Mrfap1, Mtarc2, Ppm1g, Ddias, Iqcf3, Lratd1, Ndufc2, Synm, Epn2, Dyrk1a, Vmn1r4, Rft1, Agpat5, Mnmip1, Abca1, Nrip3, Ccdc90b, Clpb, Rbm45, Asb13, Acot2,
Ivd, Pip5k1c, Kiaa0895, Rbm19, Kdm4c, Slc12a2, Irx1, Klhl12, Rnaseh1, Slc25a33, Plin2, Sfpq, Rbm33, Plpp6, Morf4l2, Pole3, Nsmce1, Map2k1, Zfp61, Dmxl1, Zfp579, Cstf3, Mcc, Nrtn, Ift70a1,
Ate1, Gm21974, Smpd3, Ctps1, Prim2, Gnmt, Dnajc3, Supt7l, Gfod1, Osgep, Plaur, Hirip3, Mkx, Trib1, Sema4a, Ttc13, Abcb7, Radil, Mast4, Auts2, Mob4, Orc1, Faf1, Mis18bp1, Rnpc3,
Actr3, Sgo2, Rpia, Arid3a, Zfp473, Sde2, Rtca, Pemt, Rnf187, Cpsf1, Chmp2b, Commd9, Atp6v0a1, M6pr, Tle4, Shisa5, Dguok, Ppih, Tcf15, Mthfr, Nf2, Abhd17b, Camta1, Cgrrf1, Tmc4,
Baz2b, Pbld1, Sh3bp1, Tmem43, Otog, Ppp1r7, Gan, Top6bl, Eef1g, Dolk, Rc3h2, Ccno, Adrm1, Acsl3, Ccdc77, Cdc16, Arhgef18, Aplp2, Prdx6, Cbln3, Pllp, Smim7, Ube2f, Mex3a, Cxcl5,
Farsb, Ca5b, Lsm5, Zfp809, Vcl, Yju2b, Pip4p2, A330017A19Rik, Prps1, Zfp180, Nsmce2, Atp10d, Ttpal, Tc2n, Larp4, Itm2c, Arap1, Plekhg4, Birc2, Zbtb45, Vangl2, Cant1, Kat2b, Cnp, Reps1,
Syf2, Rnf20, Ier5, Pou6f1, Mmp2, Nob1, Pdxp, Ddx23, Arpp19, Aak1, Lsm4, Kif20b, Ddt, Plag1, Grhpr, Map2k3, Tnk2, Crhr1, Dhx32, F11r, Zdhhc13, Nosip, Wfdc6b, H2ac8, Prkar1b,
Puf60, Klhl25, Cuedc2, Cwh43, Pop5, Cdv3, Rfx1, Nop10, Fads3, Rbmx2, Micu1, Mapk1ip1, Ppm1a, Fam241a, Ankrd9, Epb41l1, Arid3b, Rdh11, Cox7a2l, Sult6b1, Itpr2, Tfip11, Sertad1, H2ax, Acbd7,
Aldh2, Higd2a, Zc3h7a, Hnrnpl, Lrrc61, Stxbp4, Ngdn, Tanc1, Suds3, Tacc1, Prickle4, Cep104, Nsa2, Tmem183a, Eif4e2, Spmip7, Fra10ac1, Brd4, Babam1, Asns, Elof1, Lsm14b, Pigm, Twf2, Carf,
Snx12, Fcor, Taf15, Ctsb, Heatr6, Zfp800, Slc25a42, Mb21d2, Desi1, Trappc10, Apip, Parp12, Gm9958, Rusf1, Mybpc2, Usp1, Rps15a, Abhd13, D8Ertd738e, Slc38a10, Fam78a, Lactb2, Snrpd3, Fbxw8, Nedd1,
Atp13a2, Ginm1, Nat10, Cdc26, Polr2e, Cdcp1, Zfp28, Tns1, Amdhd2, Zfp51, Slc25a44, Ipo7, Vsig10, Bmpr2, Tor1aip2, Katna1, Rps18, Kif13a, Rptor, Xaf1, Fam219b, Elmo2, Tti2, Hoxb8, Tpcn1,
Clasrp, Klf5, Abhd10, Dnajb2, Mtf2, Nit2, Myzap, Kif5c, Ubxn6, Zfp280c, Casp12, Jmjd4, Wrap73, Arl2, Arid1b, Camkk2, Frmd4b, Gpatch2, Psmd12, Nudt4, Bckdk, Siah1a, Slc33a2, Srsf3, Tceal8,
Trnt1, Hmgb3, Xpr1, Osbpl6, Nnt, Nek2, Tmem126b, Emc8, Ubac2, Cyb561, Fam72a, Rai1, Sf3b1, Tmtc4, Adk, Bad, Ehhadh, Plekha8, Anp32b, Rpl22, Socs5, Pih1d1, Calm1, Socs7, Iqck,
Lrrc46, Lims1, Siral2, Wrnip1, Ankrd46, Atf4, Etv3, Utp14b, Stard3, Hibadh, Wif1, Spns2, Lbhd1, Ubr2, Tfrc, Gapdh, Hdhd2, Mtcp1, Sh3bp5, Armc9, Phb2, Ftsj1, Cxxc4, Dnajc15, Macrod1,
Gadd45g, Irf1, Plrg1, Izumo1, Pgrmc2, Kif6, Ube2q2, Pym1, Chmp2a, Atl3, Shroom1, Eef1akmt2, Serpini1, Zfp74, Rab3gap1, Chka, Kbtbd7, Zfp607b, Zbtb10, Rsad1, Tm9sf2, Anapc15, Lyrm1, Trim44, Get1,
Mrpl14, Lyst, Camkmt, Dnaja2, Sh3yl1, Eif1a, Psma7, Brsk1, Polr2d, Agpat4, Tgfbrap1, Zfp174, Gnai2, Vkorc1l1, Pafah1b1, Gm28557, Cep192, Slc1a1, Bpgm, Xxylt1, Atad2b, Heatr5b, Pik3r1, Ercc5, Papola,
Maff, Pet100, Phax, Ndufaf5, Stat5b, Tlr3, Eif6, Trp53bp2, Dusp3, Mei4, Wee1, Kptn, Kif11, Pyroxd1, Slc30a1, Ciao2a, Usp33, Haus6, Pex6, Zrsr2, Thoc6, Smtnl2, Dhrs13, S100a14, Cenpo,
Zc3h6, Uqcr10, Catsper2, Focad, Nrip1, Samd8, Foxred1, Fam222a, E130116L18Rik, Chchd2, Slc17a5, Fam89a, Mboat2, Arhgap10, Sgms1, Sprtn, Xlr, Atp1a1, Rpl35, Acot8, Nol12, Ift52, Rps6kb1, Septin8, Chek1,
Sav1, Lgals7, Slc26a2, Spata31e2, Mfsd1, Snx6, Sertad2, Mamdc4, Kmt5a, Ndufs2, Ocrl, Defb40, Pou3f3, Irf2, Baz1b, Prodh, Gstm2, Cstad, Ovca2, Pycr1, Foxk2, Odad4, Cdc25a, Cdc42se1, Ctsl,
Tha1, Otud1, C2cd3, Impa2, Smarce1, Hykk, Trim11, Ccdc88c, Dlec1, Bmyc, Gtpbp8, Lonp2, Atg7, Ankrd26, Emc6, Sec11c, Irgq, Glrx3, Pate6, Trip12, Trir, Rbl2, Oaz2, Wdr43, Swi5,
Aasdh, Ctnnb1, Polr1c, Rps3, Timm8b, Tspan14, Mynn, Jmjd6, Fancm, Dus1l, Rexo2, Snrnp48, Bysl, Hrob, Nt5c3b, Mblac1, Epb41l2, Zfp975, Slc25a32, Lpar6, Dgcr6, Fmnl3, Marchf7, Synj1, Luc7l,
Gm4861, Atp13a3, Gabpb1, Bdp1, Mitf, Pnpla6, Mamld1, Tcaim, Med28, AA986860, Cilk1, Hmga1, Prdm5, Tia1, Zfp219, Ring1, Timm50, Khnyn, Ankrd17, Il6st, G6pc3, Uhrf2, Ctif, Krcc1, Ugt1a6b,
Trp53rkb, Gfus, Akt1s1, Xkr5, Slc16a13, Mdm4, Tln1, Atg2a, Fktn, Actg1, Luzp1, Irf3, Cuedc1, Capn5, Coq7, Aacs, Sac3d1, Vdac2, Smap2, Lap3, Arl1, Zfp637, Ssr3, Marchf6, Phkb,
Hace1, Sdcbp, Caskin2, Ybx1, Psme1, Zfp292, Ptges3, Lrr1, Akt2, Mapkapk5, Dnal1, Cers5, Cers2, Gatd1, Luc7l3, Gm20695, Dbi, Slc9d1, Timp2, Spcs1, Urb2, Rpl5, Zranb2, Prkce, Snx5,
Spef1l, Phf19, Marveld2, Nkap, Hist1h2ap, Czib, Med17, P3h1, Supt6, Elp6, Mef2a, Deaf1, Cop1, Mib1, Myo6, Dpf3, Itgb1bp1, Nol9, Zbtb2, Sdhc, Slc4a2, Neil1, Stk25, Txndc9, Syvn1,
Recql4, Pdp1, Dnajb13, Dcaf6, Taf6, Tufm, Ero1a, Pyurf, Snrk, Lca5l, Commd8, Tpbg, Vamp8, Pwwp2b, Cep97, Aurkaip1, Brms1l, Gamt, Usp10, Wdr24, Tlnrd1, Rnf185, Elmod2, Smox, Usp37,
Gpr108, Fubp1, Gm26965, Dnaaf1, Rpl30, Atg13, Fzd7, Otop1, Ddx20, Cend1, Apba3, Pls3, Stt3b, Atp6v1f, Cog7, Errfi1, Capn7, Opn3, R3hdm4, Chchd1, Eef1a1, Zbtb9, Tapbp, Socs4, Tmem258,
Foxm1, Ppp6r1, Xylb, Nufip1, Tomm7, Cpd, Trappc8, Mrps34, Rps20, Rpain, Gas7, Stk3, Wfdc3, Nus1, Unc13a, Cdip1, Ppp2r5b, Pigu, Arl5a, Tnfaip1, Plod3, Zfp449, Ublcp1, Lpgat1, Zfp770,
Tpd52l1, Qdpr, Gnpda2, Poglut2, Nabp1, Aar2, Riox1, Tbcel, Slc44a4, Strbp, Psmd5, Psd2, Prrg1, Nit1, Mmd, Tomm5, Thtpa, Fyttd1, Serpine2, Gne, Shcbp1, Rrp1, Gpbp1, Rprd1b, Rtel1,
Gca, Id4, Tmed6, Shpk, Paics, Plpbp, Nfib, Ppm1b, Castor1, Tmtc3, Bin2, Ints12, Ptcd2, Ccdc191, Zwilch, Rev1, Gpr149, Atp11a, Dus4l, Lrrc24, Tuba4a, Wdr18, Paqr3, Ywhaz, Ankfy1,
Pde8a, Dqx1, Zcchc17, Epha1, Tpra1, Polrmt, Mastl, Glcci1, Hoxc11, Glo1, Ccdc163, Gipc2, Arc, Cnpy2, Pum1, Ssbp3, Hvcn1, Sec24b, Ppme1, St13, Cr1l, Rps26, Ccnc, Nsrp1, Polq,
Sgk1, Cd151, Uri1, Mims1, Mcph1, Pigs, Ppp1cb, Chd2, Araf, Ube2a, Tktl2, Rassf7, Tmem219, Tbc1d8b, Ripk1, Cemip2, Top3a, Dpagt1, Exosc7, Pomt2, Mtrf1, Kat6a, Cryl1, Rcc2, Slc25a14,
Elovl5, Shmt2, Hs3st1, B4galt3, Gm49486, Tgfbr2, Klhl2, Ids, Taok2, Nek11, Zfp958, Rock2, Vrk2, Bcl2l14, Cipc, Ttc39d, Irf8, Dnal4, Serinc4, Klhl7, Pex3, Ctsa, Llph, Ttl, Mapkap1,
Arhgap4, Tbcd, Ndufb6, Fem1b, Ccnjl, Gm14326, Dpf2, Snrpg, Tctn3, Rnf41, Cox7b, Tbc1d22a, Ift140, Wnk1, Rplp2, Hypk, Cep164, Rabac1, H3-3a, Mtmr12, Ncaph2, Bivm, Zgpat, Syce2, Exosc8,
Setd7, Use1, Entrep1, Nudt21, Fam174a, Trub2, Ralgapa1, Med13, Ran, Fbxl14, Krtcap3, Rnf4, Tmem131l, Nup107, Xpo5, Anp32a, Zfp383, Kdm3b, Atp11c, Tyw1, Appl1, Tmem131, Slc29a3, Arl2bp, Parp10,
Atrnl1, Taf7, Acadsb, Dus2, Gabpa, Hnrnpa3, Hnrnpul2, Mtfr1, Usf2, Tmed5, Pdp2, Ncoa4, Mafa, Cyc1, Fas, Fkbp7, Rbpj, Cmtr2, Fam110a, Sfxn2, Taldo1, Washc2, Sephs2, Asrgl1, Acer3,
Usp54, Dexi, Prdm4, Akr1b1, Las1l, Ssbp1, Cpeb3, Catspere2, Erlec1, Icam4, Yipf6, Cyp2r1, Gm20390, Aars1, Slx4ip, Dpcd, Zfp276, Dmap1, Sec24c, Eif3k, Ski, Lyn, Uba2, Man2b1, Trmt10c,
Eif4a2, Tmem267, Srsf11, Dennd6b, Gpr19, Usp39, Ears2, Ptges2, Stk38, Tstd2, Rps6ka2, Trim59, Nkrf, Cetn2, Dnajc2, Cd68, Ltbp1, Prmt2, Rad54b, H3c1, Nop9, Noazfp, Rab33b, Kiaa1522, Kcnab1,
Dusp6, Dmac2l, 2510039O18Rik, Entpd6, Mpp7, Nt5c3, Tsnaxip1, Tbce, Zfp446, Lrrc40, Abraxas2, Zfp354c, Tceanc2, Zfyve28, Uggt1, Dcbld1, Slc4a3, Cog2, Ier3ip1, Ttc3, Rab15, Hagh, Gramd1c, Dnajc16, Faf2,
Cep41, Zfp867, Harbi1, Hint3, Pkp2, Ctdsp2, Fus, Hepacam2, Atp5po, Rex1bd, Btbd8, Maml1, Peg10, Tfap2e, Ttc32, Oas1h, Vps41, Aph1a, Foxo1, Sptbn1, Dnm1, Hectd1, Bckdhb, Ptbp1, Tut1,
Rrp1b, Fundc1, Ankrd16, Unc119, Ost4, Ypel5, Ddx39a, Pcsk4, Rps27l, Spryd3, Phf8, Vps29, Ndufaf1, Rps24, Eif5, Hnrnpa2b1, Pak2, Syngr4, Rbm42, Creg1, Cnot8, Rars2, Klf3, Ndufb2, Cd46,
Ap5s1, Man2b2, Mrps9, Gns, Bag2, Pkd1, Erg28, Hif1an, Gm20517, Rras, Ndufa3, Rps19bp1, Pced1b, Nol11, Ahcyl2, Thumpd3, Gys1, Cuta, Aldoa, Zfp217, Plekha4, Ipo13, Bnip2, Polr3b, Cdc40,
Dtl, Prdx3, Ints14, Rab7, Zmynd12, Zc4h2, Chst8, Mthfsd, Npdc1, Kmt2a, Ank2, Gm14137, Taf4b, Paip2b, Ggps1, Sacm1l, Med16, Cfl2, Snd1, Trdmt1, Ppp1r13b, Nthl1, Ttll11, Mmgt2, Thyn1,
Tor4a, Meis1, Chaf1b, Zfp68, Mthfd1l, Ddx31, Lactb, Wnt7b, Papss1, Nsun4, Mmp28, Grhl1, Tspan5, Tmc6, Srp68, Tspan31, Tmem63b, Rnf130, Tbc1d7, Scaf8, Ubald1, Setdb2, Fastk, Cp, Coro2b,
Rad18, Trappc14, Zfp646, Ccl25, Tpx2, Cct3, Dgcr8, Crip1, Brme1, Zfp13, Kmt5b, Ankib1, Mrpl9, Mtmr4, Wdr74, Sik2, Itln1, Wdr47, Bok, Fam107b, Adipor2, Ttc5, Defb9, Rab14, Itga6,
Nxt1, Dynlt2b, Arl5b, Alyref2, Abhd5, Ehmt2, Map2k7, Arid1a, Trabd, H2bc7, Tinf2, Nectin4, H6pd, Tmem223, Cs, Idua, Selenop, 6820408C15Rik, Gtpbp2, Zscan20, Slc35f6, Ppp3cb, Enkur, Crybg2, Tmem209,
Ap1g1, Eif2b4, Fam185a, Bcas3, Dstyk, Mars2, Plekhm1, Ldha, Selenos, Hint2, Nav1, Abhd2, Ptpn22, Zfr2, Gnas, Sod1, Per1, Rrm2b, Ero1b, Tbc1d31, Nr6a1, Ap2s1, Acp2, Trmt61a, Snx4,
Taf1a, Tmem168, Apobec3, Mga, Commd3, Defb28, Tex30, Gna12, Rtn4ip1, Ddb2, Extl1, Gfm2, Etl4, Mpg, Iqcg, Kdm1b, Mbd2, Rin1, Itpr3, Dusp11, Ezh1, Ppp1r15a, Efcab7, Ltn1, Sdhd,
Carnmt1, 9130230L23Rik, Gm527, Gtf3a, Zfyve26, Kansl1l, Mrps12, H2ac20, Cstb, Rpl13a, Clta, Psme3ip1, Lmo7, Slc34a2, Map1lc3b, Ubqln3, Agpat2, Prmt7, Zfp277, Mrps2, Mtch1, Vps53, Mon1a, Dipk2a, Ireb2,
Hnrnpf, Bet1, Zbtb6, Zfp11, Pctp, Lcmt1, Hspb8, Hspb6, Ubxn7, Gda, Fa2h, Wwox, Sack1h, Adam15, Srp19, Yipf2, Setd1b, Slc26a7, Cirsr, Lsm3, Ctsc, Rab34, Csrnp2, Rps21, Srpk1,
Ticam2, Zim1, Ccdc85c, Rab25, Txnip, Dhx8, Rps12, Psmb4, H2ac7, Steap4, Ankrd37, Id1, Plcb4, Trp53inp2, Mettl18, Tpt1, Srsf7, Usp14, Ccdc71, Thap12, Tk1, Zbed6, Rpl26, Tmem62, Carm1,
Mlh3, Ech1, Tcp1, Hoxb5, Ctdspl, Xpc, Btg2, Pknox2, Als2, Stx7, Immt, Bckdha, Eva1c, Caprin2, Tuba1b, Xndc1, Plscr3, Rsrc1, C1d, Vps45, Mideas, Cdkl2, Mylip, Cope, Alg12,
Manba, Fam131a, Eefsec, Arfgef1, Fbxo38, Ap4e1, Sephs1, Zfp764l1, Med6, Tada1, Pmpcb, Plau, Rp9, Scel, Sema3f, Ehd1, Recql5, Wfdc8, Crim1, Cars1, Wdr36, Tatdn1, Pde4dip, Dcaf8, Sh3glb2,
Polr2m, Dglucy, Mphosph8, Krtap12-22, Exd1, Mecom, Gtf3c2, Cd81, Ik, Myl12b, Tbc1d19, Fryl, Pex13, Gemin4, Hnrnph3, Rasef, Large2, Csnk1d, Matr3, Sem1, Nemp1, Cacybp, Ppil2, Ndufa2, Zkscan2,
Tmed7, Dhdds, Fbxw5, Csnk1g1, Vapa, Atp5f1a, Phpt1, Ddx1, Fdps, Gm27235, Pik3c2a, Cdnf, Zfp365, Gak, Rsbn1l, Cnppd1, Ddx11, Rnpep, Baiap2, Palb2, Tlcd2, Sar1b, Slc39a6, Anapc10, Tle1,
Trmt112, Trps1, Sec31a, Ptgds, B3gat3, Nme1, Cyfip1, Eif3b, Agap1, Rpp38, Klhl10, Ctdp1, Ergic2, Rps17, Lrp1, Itga9, Peli1, Tacc3, Max, Psmd1, Klf15, Pitpna, Dnajb9, Usp19, Arpc1a,
Rrs1, Alg3, Slc35b4, Gnb1l, Fth1, Ppp2r2d, Mrps31, Slc8b1, Ptcd3, Snn, Npl, Ndufa8, Stim1, Zfp148, Phyh, Hspd1, Hspa8, Rnf44, Agbl3, Dnph1, Jak2, Bspry, Scrn3, Ash1l, Safb,
Insig2, Cask, F2rl1, Hmbox1, Tmed4, Ahctf1, Otud4, Insig1, Cdc42se2, Cops4, Calm3, Pnkd, Surf4, Pafah1b3, Ppcs, Pim3, Aggf1, Mknk1, Dcaf13, Yjefn3, Elovl1, Ass1, Atp1a2, Ppp1r12a, Plekhg2,
Cnot2, 9130008F23Rik, Tmem126a, Ier2, Ttk, Ddx17, Tab1, Bcl6, Gm43720, Phospho1, Cpt1a, Cenpa, Fam193a, Pik3r3, Pde3b, Smyd4, Nars1, Top1, Ranbp3, Lonp1, Ypel1, Crocc, Stxbp3, Tnfrsf1b, Atg4c,
Flcn, Slc27a4, Aagab, Dennd4c, Nudt6, Asah1, Szrd1, Hnrnpab, Arf2, Rsf1, Gm21738, Htra2, Cdipt, Ppp1cc, Tbk1, Irf2bpl, Alkbh8, Comtd1, Hmgb1, Srrm3, Vamp1, Tab3, Prmt6, Mettl28, Cog6,
Tmcc3, Zfp46, Zfp638, Phrf1, Arap2, Slc29a1, Kxd1, Hdac11, Ptpn14, Ints1, Strap, Amigo3, Mrpl22, Arrdc2, Plk3, Mmadhc, Tpi1, Foxred2, Agl, Bglap3, Gfm1, Hspa1b, Ncbp2, Sat1, Hpgd,
Pmm1, Plcg1, Mphosph6, Zswim8, Ccdc181, Lgi4, Tmem52, Ikzf5, Itpkb, Mtif2, Polr2k, Ocln, Mpz, Il11ra1, Samm50, Hdac4, Babam2, Dcaf10, Gm28539, Telo2, Zfp169, Snrnp35, Ccdc22, Hsd17b7, Tecr,
Psmg4, Crnkl1, Birc6, Plekhm2, Ube2w, G3bp1, Scp2, Nif3l1, Adam9, Armc6, Scly, Traf4, Ftl1, Psmc4, Nt5c, Chchd5, Taf13, Pfn1, Mlph, Ercc2, Arv1, Nfyc, Oxa1l, Slc35b1, Strip1,
Mpi, Tef, Rida, Rab2b, Pigc, Amn1, Gprin3, Csnk1a1, Zbtb26, Prr5, Naa38, Phykpl, Txlna, Hdgf, Csgalnact2, Kif3c, Cep95, Malt1, 6430550D23Rik, Csrp1, Setd5, Zkscan14, Rsrp1, Yipf3, Col18a1,
Eif3l, Oas1b, Emc7, Cdk11b, Taf5l, Cox4i1, Tmem64, Pgrmc1, Lrrc8b, Hipk3, Gstz1, Zbtb3, Ch25h, Flot2, Chuk, Grcc10, Zfp768, Esd, Sh3bp2, Srebf1, Sumo1, Phactr4, Dcaf11, Rabif, Nme4,
Dgkq, Zfp866, Eml4, Arhgap17, Cox6b1, Hddc2, Naa35, Ttbk2, Gprasp3, Bhlhe41, Nhlrc2, Rbbp7, Rasa4, Rpl4, Smim8, Ythdf3, Cox5a, Dolpp1, Sipa1l3, Gstp1, Ugt1a1, Map3k4, Gtpbp3, Mapt, Atg3,
Ubiad1, Bhlhb9, Psmc3, Ccnb1, Zfp248, Tcf4, Cops5, Gata3, Agpat3, Drc10, Zfp655, Dmac1, Nabp2, Dmtf1, Castor2, Dynlt1, Mrpl37, Tanc2, Oscp1, Drosha, Vasn, Ulk1, Zmym4, Trim45, Tusc2,
Rnf38, Sergef, Qng1, Tbc1d1, Stk32c, Slc1a5, Rtn4, Mthfd2l, Gramd2a, Ddx25, Plekhh1, Fkbp3, Arfrp1, Gm10719, Dnajb12, Zfp563, Tkt, Prdm10, Clpp, Zfp511, Pdcd10, Schip1, Znrf2, Uck1, Farp1,
Bcorl1, Gpt2, Mtf1, Sirt4, Bcl2l1, Ywhag, Armc8, Wnt4, Rnf121, Cds2, Ier3, Cacna1g, Fbxo24, Eif2s2, Yars1, Rps5, Map4k4, F8, Zfp420, Dctn3, Tex2, Kansl3, Snx15, Exoc4, Appl2,
Uimc1, Acot7, Rell2, Atxn7l3, Serpinb6b, Psmd7, Gpi1, Lipt1, Pggt1b, Uggt2, Med30, H2bc18, Pdlim5, 4930503L19Rik, Cdc37l1, Tmem86a, Ywhae, Tbc1d20, Cenpc1, Hsp90ab1, AW554918, Vps26b, Limd1, Cacul1, Zik1,
Thop1, Ddx41, Commd10, Pias1, Shq1, Ramacl, Exosc5, Syne2, Hectd2, Gm28042, Pxn, Pnrc2, Chchd3, Ncstn, Mettl9, Slc38a7, Mllt6, Lmbrd2, Eif4a3, Eif4g3, Med8, Taf5, Znrf3, Cibar1, Bud31,
Cyhr1, Chordc1, Tlcd3a, Mettl16, Rab11fip2, Zbtb7a, Rhob, Serp1, Nip7, Rgs20, Pbx2, Nr1d1, Snx18, Dhx33, Dohh, Tbx6, Mis18a, Hook2, Cox6c, Plekha3, Mcm3ap, Mplkip, Cdk8, Slc31a2, Ralgps1,
Adprm, Ndufaf8, Cysrt1, Impdh2, Atf7ip, Fam91a1, Slc38a9, Il9r, Fbf1, Decr2, Slf2, Slc25a36, Mrpl1, Mindy1, Napa, Srebf2, Ndufab1, Mepce, Gzf1, Ppp1r8, Fbxl19, Dnaja4, Faap24, Med24, Slc66a2,
Klk8, Tent4a, Pfn2, Rbm34, Trmt11, Tatdn3, Mars1, Glb1l2, Ddx55, Mospd2, Fzr1, Sp3, Ifit2, Arhgap44, Fndc3b, Gm17268, Nphp3, Ltb4r2, Sfxn4, Dync1h1, Ppp1r14b, Ttbk1, Cebpz, Cflar, Abcb8,
Mpl, Cdr2, Ahcy, Mafg, Fbxl12, Klc2, Wdr53, Sp4, Capn10, Id2, Rabgap1, Atp5mc1, Pmm2, Snap23, Mrpl28, Nup37, Scg5, Zfp451, Usp25, Fbxo36, Eif4h, Zw10, Rps19, Atrn, Fam162a,
Slf1, Creb3, Ppt1, Knop1, Isoc2b, Fbxo30, Rnf114, Hoxd3, Aox1, Zkscan5, Vps9d1, Igf1, Cdca8, B2m, Ttc4, Cmc1, Ddx10, Cog4, Alg11, Dcaf17, Manf, Mybbp1a, 2010315B03Rik, Dnajb1, Bbs1,
Atg16l2, Trub1, Arel1, Micall1, Ube2e1, Ythdc1, Elapor1, Alkbh1

Transcription factor: Znf143 (zinc finger protein 143)
